# Abnormal Thermal Nociception MP:0002733

Organism: Mus musculus
Source: Enrichr library MGI Mammalian Phenotype Level 4 2024
Set type: genes associated with a phenotype
Resource: http://www.informatics.jax.org/

Genes (17):
- Apoe (apolipoprotein E)
- Slc6a4 (solute carrier family 6 (neurotransmitter transporter, serotonin), member 4)
- L1cam (L1 cell adhesion molecule)
- Trpv1 (transient receptor potential cation channel, subfamily V, member 1)
- Scn11a (sodium channel, voltage-gated, type XI, alpha)
- Ntsr1 (neurotensin receptor 1)
- Pdyn (prodynorphin)
- Prokr1 (prokineticin receptor 1)
- Trpa1 (transient receptor potential cation channel, subfamily A, member 1)
- F2rl1 (F2R like trypsin receptor 1)
- Ager (advanced glycosylation end product-specific receptor)
- Scn10a (sodium channel, voltage-gated, type X, alpha)
- Bdkrb1 (bradykinin receptor, beta 1)
- Nos2 (nitric oxide synthase 2, inducible)
- Nr2f6 (nuclear receptor subfamily 2, group F, member 6)
- Cdh8 (cadherin 8)
- Rbfox3 (RNA binding protein, fox-1 homolog (C. elegans) 3)
